# Systemic artery_CT1_blood vessel smooth muscle cell

Organism: Homo sapiens
Source: Harmonizome dataset HuBMAP ASCT+B Annotations
Set type: cell type
Association: gene-cell type associations from curated genetic association studies
Measurement: association by various assays and literature curation

Genes (7):
COL1A2, DCN, HEY2, MFAP4, NOTCH3, NTRK3, PLN

Link: http://purl.obolibrary.org/obo/CL_0019018
